Organism: Homo sapiens
Source: miEAA, NPInter mature

microRNAs (3):
- hsa-miR-125b-5p
- hsa-miR-186-3p
- hsa-miR-205-5p

microRNA set: NUP93
